Relations of Homo sapiens COX7B in curated interaction databases, through Pathway Commons

COX7B interacts with AUH (BioGRID) [PMID 31536960]; BCAP31 (BioGRID) [PMID 31536960]; COX4I1 (IntAct/BioGRID) [PMID 23260140, 30021884, 31536960]; COX5A (IntAct) [PMID 23260140]; COX6B1 (IntAct) [PMID 23260140]; COX6C (IntAct/BioGRID) [PMID 23260140, 31536960]; COX7A2 (IntAct) [PMID 23260140]; COX7C (BioGRID) [PMID 31536960]; COX8A (BioGRID) [PMID 31536960]; CTNNB1 (BioGRID) [PMID 31536960]; CYC1 (BioGRID) [PMID 31536960]; CYFIP2 (BioGRID) [PMID 31536960]; GNMT (IntAct/BioGRID) [PMID 32296183]; HSCB (IntAct/BioGRID) [PMID 28380382]; MT-CO2 (IntAct/BioGRID) [PMID 23260140, 31536960]; MT-CO3 (IntAct) [PMID 23260140]; MYB (IntAct) [PMID 20195357]; NDUFA4 (IntAct) [PMID 23260140]; NDUFB5 (BioGRID) [PMID 31536960]; NDUFB9 (BioGRID) [PMID 31536960]; NIPSNAP2 (BioGRID) [PMID 31536960]; PNKD (IntAct) [PMID 23260140]; SCO1 (IntAct) [PMID 23260140]; SLC25A13 (IntAct) [PMID 23260140]; SMDT1 (BioGRID) [PMID 31536960].
COX7B interacts with UNK (BioGRID) [PMID 25737280]; VCP (BioGRID) [PMID 31536960].
COX7B is affected by copper cation (IntAct) [PMID 14681455, 30030361, 30030519]; heme (IntAct) [PMID 14681455, 30030361, 30030519].
COX7B is in a complex with COX4I1 (IntAct) [PMID 14681455, 30030361, 30030519]; COX5A (IntAct) [PMID 14681455, 30030361, 30030519]; COX5B (IntAct) [PMID 14681455, 30030361, 30030519]; COX6A1 (IntAct) [PMID 14681455, 30030361, 30030519]; COX6B1 (IntAct) [PMID 14681455, 30030361, 30030519]; COX6C (IntAct) [PMID 14681455, 30030361, 30030519]; COX7A2 (IntAct) [PMID 14681455, 30030361, 30030519]; COX7C (IntAct) [PMID 14681455, 30030361, 30030519]; COX8A (IntAct) [PMID 14681455, 30030361, 30030519]; MT-CO1 (IntAct) [PMID 14681455, 30030361, 30030519]; MT-CO2 (IntAct) [PMID 14681455, 30030361, 30030519]; MT-CO3 (IntAct) [PMID 14681455, 30030361, 30030519]; NDUFA4 (IntAct) [PMID 14681455, 30030361, 30030519].